Anr-2 iModulon
Pseudomonas aeruginosa PAO1, iModulonDB, dataset precise364

Regulator: NorR or Dnr or Anr
Function: Molybdenum cofactor biosynthesis
Category: Amino Acid and Nucleotide Biosynthesis
Overlap with the known regulon: precision 53%, recall 74%
Method: independent component analysis of an RNA expression compendium
Expression variance explained: 0.92%

Member genes:
- nirN (PA0509): cytochrome C [Energy production and conversion]
- PA0510: uroporphyrin-III C-methyltransferase [Coenzyme transport and metabolism]
- nirJ (PA0511): heme d1 biosynthesis protein NirJ [Energy production and conversion]
- PA0512: heme d1 biosynthesis protein NirH [Transcription]
- PA0513: heme d1 biosynthesis protein NirG [Transcription]
- nirL (PA0514): heme d1 biosynthesis protein NirL [Transcription]
- PA0515: heme d1 biosynthesis protein NirD [Transcription]
- nirF (PA0516): heme d1 biosynthesis protein NirF [Function unknown]
- nirC (PA0517): cytochrome c55X [Energy production and conversion]
- nirM (PA0518): cytochrome C-551 [Energy production and conversion]
- nirS (PA0519): nitrite reductase [Energy production and conversion]
- nirQ (PA0520): denitrification regulatory protein NirQ [Function unknown]
- PA0521: cytochrome C oxidase subunit [Energy production and conversion]
- PA0522: hypothetical protein [Function unknown]
- norC (PA0523): nitric oxide reductase subunit C [Energy production and conversion]
- norB (PA0524): nitric oxide reductase subunit B [Energy production and conversion]
- PA0525: denitrification protein NorD [Inorganic ion transport and metabolism]
- PA0526: hypothetical protein
- PA1137: oxidoreductase [Energy production and conversion]
- PA2662: hypothetical protein [Inorganic ion transport and metabolism]
- ppyR (PA2663): psl and pyoverdine operon regulator PpyR
- fhp (PA2664): flavohemoprotein [Energy production and conversion]
- PA3303a: hypothetical protein [Function unknown]
- nosR (PA3391): regulatory protein NosR [Energy production and conversion]
- nosZ (PA3392): nitrous-oxide reductase [Energy production and conversion]
- nosD (PA3393): copper-binding periplasmic protein [Inorganic ion transport and metabolism]
- nosF (PA3394): copper ABC transporter ATP-binding protein [Defense mechanisms]
- nosY (PA3395): membrane protein NosY [Function unknown]
- nosL (PA3396): acessory protein NosL [Energy production and conversion]
- PA3911: hypothetical protein [Lipid transport and metabolism]
- PA3912: hypothetical protein [Post-translational modification, protein turnover,and chaperones]
- PA3913: protease [Post-translational modification, protein turnover,and chaperones]
